microRNA set: tRNA (carboxymethyluridine(34)-5-O)-methyltransferase activity (GO:0106335)
Species: Mus musculus
Database: miEAA, GO Annotations indirect mature

microRNAs (1):
mmu-miR-7b-5p
